Organism: Mus musculus
Source: miEAA, GO Annotations mature

microRNAs (1):
- mmu-miR-487b-3p

microRNA set: negative regulation of CD86 production (GO:0150141)
